# positive regulation of very-low-density lipoprotein particle remodeling

Organism: Canis lupus familiaris
Source: Gene Ontology annotations
Aspect: biological process
Evidence codes: IEA electronic annotation

Any process that increases the rate, frequency or extent of very-low-density lipoprotein particle remodeling. Very-low-density lipoprotein particle remodeling is the acquisition, loss or modification of a protein or lipid within a very-low-density lipoprotein particle, including the hydrolysis of triglyceride by hepatic lipase or lipoprotein lipase and the subsequent loss of free fatty acid.

Genes annotated directly (2):
- APOA5 (apolipoprotein A5): involved in, IEA
- APOC2 (apolipoprotein C2): involved in, IEA

Identifier: GO:0010902
Synonyms: positive regulation of very-low-density lipoprotein particle remodelling; positive regulation of VLDL remodeling; positive regulation of VLDL remodelling
Parent terms: is a regulation of very-low-density lipoprotein particle remodeling; is a positive regulation of cellular component organization; is a positive regulation of multicellular organismal process
Regulates: positively regulates very-low-density lipoprotein particle remodeling
